ramipril pharmacodynamics pathway
Rattus norvegicus, Rat Genome Database Pathway Ontology annotations

The pathway of ramipril-target interaction and of the biochemical or physiological responses to drug. The drug is an ACE inhibitor used for the treatment of hypertension and also for other cardiovascular and kidney diseases. Genetic variations can cause differences in the response of the organism to the drug.

Identifier: PW:0001712
Parent terms: is a ACE inhibitor pharmacodynamics pathway; is a ramipril drug pathway
Evidence codes: ISO sequence orthology

Genes annotated directly: ISO from SMPDB (4):
Agtr1a, Agt, Ace, Ren
